Gene set: cytotoxic
Organism: Homo sapiens
Source: Harmonizome dataset Phosphosite Textmining Biological Term Annotations
Set type: biological term
Association: protein-biological term associations by occurrence of biological term in abstracts of publications describing phosphosite on protein
Measurement: association by text-mining

Genes (116):
- ABCC1 (ATP binding cassette subfamily C member 1 (ABCC1 blood group))
- AKT1 (AKT serine/threonine kinase 1)
- AKT1S1 (AKT1 substrate 1)
- APP (amyloid beta precursor protein)
- ATM (ATM serine/threonine kinase)
- AURKA (aurora kinase A)
- AURKB (aurora kinase B)
- BAD (BCL2 associated agonist of cell death)
- BCL2 (BCL2 apoptosis regulator)
- BCL2L1 (BCL2 like 1)
- BCL2L11 (BCL2 like 11)
- BCR (BCR activator of RhoGEF and GTPase)
- BIRC5 (baculoviral IAP repeat containing 5)
- CAMK2A (calcium/calmodulin dependent protein kinase II alpha)
- CD84 (CD84 molecule)
- CDC25C (cell division cycle 25C)
- CDK1 (cyclin dependent kinase 1)
- CDK2 (cyclin dependent kinase 2)
- CDKN1A (cyclin dependent kinase inhibitor 1A)
- CHD4 (chromodomain helicase DNA binding protein 4)
- CHEK1 (checkpoint kinase 1)
- CHEK2 (checkpoint kinase 2)
- CREB1 (cAMP responsive element binding protein 1)
- CRKL (CRK like proto-oncogene, adaptor protein)
- CSF2RB (colony stimulating factor 2 receptor subunit beta)
- CTLA4 (cytotoxic T-lymphocyte associated protein 4)
- DCK (deoxycytidine kinase)
- EGFR (epidermal growth factor receptor)
- EIF2S1 (eukaryotic translation initiation factor 2 subunit alpha)
- EIF4E (eukaryotic translation initiation factor 4E)
- EIF4EBP1 (eukaryotic translation initiation factor 4E binding protein 1)
- ELK1 (ETS transcription factor ELK1)
- F3 (coagulation factor III, tissue factor)
- FAS (Fas cell surface death receptor)
- FCRL6 (Fc receptor like 6)
- FOXO1 (forkhead box O1)
- FRK (fyn related Src family tyrosine kinase)
- GJA1 (gap junction protein alpha 1)
- GLO1 (glyoxalase I)
- GSK3A (glycogen synthase kinase 3 alpha)
- GSK3B (glycogen synthase kinase 3 beta)
- GYS1 (glycogen synthase 1)
- H2AX (H2A.X variant histone)
- H3-3A (H3.3 histone A)
- H3C1 (H3 clustered histone 1)
- HDAC6 (histone deacetylase 6)
- HSF1 (heat shock transcription factor 1)
- HTT (huntingtin)
- IFNAR1 (interferon alpha and beta receptor subunit 1)
- JUN (Jun proto-oncogene, AP-1 transcription factor subunit)
- KAT7 (lysine acetyltransferase 7)
- KIR2DL1 (killer cell immunoglobulin like receptor, two Ig domains and long cytoplasmic tail 1)
- KIR3DL1 (killer cell immunoglobulin like receptor, three Ig domains and long cytoplasmic tail 1)
- KLRF1 (killer cell lectin like receptor F1)
- KRT8 (keratin 8)
- LCK (LCK proto-oncogene, Src family tyrosine kinase)
- LCP2 (lymphocyte cytosolic protein 2)
- LRRK2 (leucine rich repeat kinase 2)
- MAF1 (MAF1 negative regulator of RNA polymerase III)
- MAP3K11 (mitogen-activated protein kinase kinase kinase 11)
- MAPK1 (mitogen-activated protein kinase 1)
- MAPK14 (mitogen-activated protein kinase 14)
- MAPK3 (mitogen-activated protein kinase 3)
- MAPK8 (mitogen-activated protein kinase 8)
- MAPK9 (mitogen-activated protein kinase 9)
- MAPKAPK2 (MAPK activated protein kinase 2)
- MAPT (microtubule associated protein tau)
- MCL1 (MCL1 apoptosis regulator, BCL2 family member)
- MDM2 (MDM2 proto-oncogene)
- MIP (major intrinsic protein of lens fiber)
- MKNK1 (MAPK interacting serine/threonine kinase 1)
- MTOR (mechanistic target of rapamycin kinase)
- MYC (MYC proto-oncogene, bHLH transcription factor)
- MYH9 (myosin heavy chain 9)
- NBN (nibrin)
- NFKB1 (nuclear factor kappa B subunit 1)
- NFKBIA (NFKB inhibitor alpha)
- PAK1 (p21 (RAC1) activated kinase 1)
- PAK2 (p21 (RAC1) activated kinase 2)
- PDGFRB (platelet derived growth factor receptor beta)
- PDHA1 (pyruvate dehydrogenase E1 subunit alpha 1)
- PDPK1 (3-phosphoinositide dependent protein kinase 1)
- PLA2G4A (phospholipase A2 group IVA)
- PPP2CA (protein phosphatase 2 catalytic subunit alpha)
- PRKCD (protein kinase C delta)
- PRKCG (protein kinase C gamma)
- PRKRA (protein activator of interferon induced protein kinase EIF2AK2)
- PTEN (phosphatase and tensin homolog)
- PTK2B (protein tyrosine kinase 2 beta)
- RAF1 (Raf-1 proto-oncogene, serine/threonine kinase)
- RB1 (RB transcriptional corepressor 1)
- RELA (RELA proto-oncogene, NF-kB subunit)
- RPA2 (replication protein A2)
- RPS6 (ribosomal protein S6)
- RPS6KA1 (ribosomal protein S6 kinase A1)
- RPS6KB1 (ribosomal protein S6 kinase B1)
- SMC1A (structural maintenance of chromosomes 1A)
- SNCA (synuclein alpha)
- SRC (SRC proto-oncogene, non-receptor tyrosine kinase)
- STAT1 (signal transducer and activator of transcription 1)
- STAT3 (signal transducer and activator of transcription 3)
- STAT5A (signal transducer and activator of transcription 5A)
- STAT5B (signal transducer and activator of transcription 5B)
- STMN1 (stathmin 1)
- SYK (spleen associated tyrosine kinase)
- TACC3 (transforming acidic coiled-coil containing protein 3)
- TIGIT (T cell immunoreceptor with Ig and ITIM domains)
- TOP2A (DNA topoisomerase II alpha)
- TP53 (tumor protein p53)
- TRIM28 (tripartite motif containing 28)
- TRPV1 (transient receptor potential cation channel subfamily V member 1)
- TSC2 (TSC complex subunit 2)
- VAV1 (vav guanine nucleotide exchange factor 1)
- VCP (valosin containing protein)
- WWOX (WW domain containing oxidoreductase)
- ZAP70 (zeta chain of T cell receptor associated protein kinase 70)
